Organism: Homo sapiens
Source: Harmonizome dataset DisGeNET Gene-Disease Associations
Set type: disease
Association: gene-disease associations curated from genetic association studies
Measurement: genetic association by data aggregation from genome-wide association and other genetic association studies

Genes (16):
ACE ADM ARIH1 AVP CD59 EDN1 GNAS GNG2 GPR174 MBL2 NLRP3 NOS3 NPY PRKCE SLC6A2 TNF

Gene list: Familial Neurocardiogenic Syncope
Link: https://www.disgenet.org/browser/0/1/0/C1836438
